Organism: Gallus gallus
Source: Gene Ontology annotations
Aspect: biological process
Evidence codes: IBA biological aspect of ancestor; IEA electronic annotation

Genes annotated directly (2):
- USP19 (ubiquitin specific peptidase 19): involved in, IEA
- HERPUD1 (homocysteine inducible ER protein with ubiquitin like domain 1): involved in, IBA; IEA

Further genes annotated to more specific terms (13):
- USP25 (ubiquitin specific peptidase 25)
- RNFT2 (ring finger protein, transmembrane 2)
- RNFT1 (ring finger protein, transmembrane 1)
- TMEM259 (transmembrane protein 259)
- AQP11 (aquaporin 11)
- CAV1 (caveolin 1)
- STUB1 (STIP1 homology and U-box containing protein 1)
- UBXN2A (UBX domain protein 2A)
- USP13 (ubiquitin specific peptidase 13)
- SIK2 (salt inducible kinase 2)
- USP14 (ubiquitin specific peptidase 14)
- ATXN3 (ataxin 3)
- UBQLN1 (ubiquilin 1)

GO term: regulation of ERAD pathway
Any process that modulates the frequency, rate or extent of ERAD pathway.
Identifier: GO:1904292
Synonyms: regulation of endoplasmic reticulum-associated degradation
Parent terms: is a regulation of proteasomal protein catabolic process; is a regulation of response to endoplasmic reticulum stress
Regulates: regulates ERAD pathway
Child terms with annotated genes: negative regulation of ERAD pathway (4); positive regulation of ERAD pathway (10)
